GO term: regulation of membrane lipid distribution
Species: Saccharomyces cerevisiae S288C
Database: Gene Ontology annotations
Description: Any process that modulates the proportions or spatial arrangement of lipids in a cellular membrane.
Identifier: GO:0097035
Parent terms: is a membrane organization; is a regulation of biological quality
Child terms with annotated genes: lipid translocation (18); regulation of phospholipid translocation (6); regulation of plasma membrane sterol distribution (1)
Aspect: biological process
Evidence codes: IEA electronic annotation

Genes annotated directly (3):
- KIN82 (putative serine/threonine protein kinase KIN82): involved in, IEA
- FPK1 (serine/threonine protein kinase FPK1): involved in, IEA
- YPK1 (serine/threonine protein kinase YPK1): involved in, IEA

Further genes annotated to more specific terms (21):
- AIM25 (Aim25p)
- ANY1 (Any1p)
- ARV1 (sterol homeostasis protein ARV1)
- ATG9 (autophagy protein ATG9)
- CDC50 (aminophospholipid translocase regulatory protein CDC50)
- DNF1 (aminophospholipid-translocating P4-type ATPase DNF1)
- DNF2 (aminophospholipid-translocating P4-type ATPase DNF2)
- DNF3 (aminophospholipid-translocating P4-type ATPase DNF3)
- DRS2 (aminophospholipid-translocating P4-type ATPase DRS2)
- IST2 (Ist2p)
- LEM3 (Lem3p)
- NCE102 (Nce102p)
- NEO1 (aminophospholipid-translocating P4-type ATPase NEO1)
- OPT2 (Opt2p)
- POR1 (porin POR1)
- RFT1 (glycolipid translocation protein)
- RSB1 (phospholipid-translocating ATPase RSB1)
- SEC14 (phosphatidylinositol/phosphatidylcholine transfer protein SEC14)
- SFK1 (Sfk1p)
- SNG1 (Sng1p)
- YNR048W (putative aminophospholipid translocase regulatory protein)
